Splits in nails (finding)
Homo sapiens, DisGeNET, all sources

UMLS: C0423813
Class: Sign or Symptom

Score 0.1 to 0.3 (8):
- DKC1 (dyskerin pseudouridine synthase 1)
- EFNB1 (ephrin B1)
- ERCC2 (ERCC excision repair 2, TFIIH core complex helicase subunit)
- ERCC3 (ERCC excision repair 3, TFIIH core complex helicase subunit)
- GTF2E2 (general transcription factor IIE subunit 2)
- RNF113A (ring finger protein 113A)
- MPLKIP (M-phase specific PLK1 interacting protein)
- GTF2H5 (general transcription factor IIH subunit 5)
